Organism: Candidozyma auris
Source: Gene Ontology annotations
Aspect: biological process
Evidence codes: IEA electronic annotation

Genes annotated directly (1):
- B9J08_004090: acts upstream of or within, IEA

Further genes annotated to more specific terms (2):
B9J08_005219, CJI97_005301

GO term: Golgi organization
A process that is carried out at the cellular level which results in the assembly, arrangement of constituent parts, or disassembly of the Golgi apparatus.
Identifier: GO:0007030
Synonyms: Golgi apparatus organization; Golgi organisation
Parent terms: is a organelle organization; part of endomembrane system organization
Child terms with annotated genes: vesicle fusion with Golgi apparatus (2)
